# Heart Septal Defects, Atrial

Organism: Homo sapiens
Source: Harmonizome dataset HuGE Navigator Gene-Phenotype Associations
Set type: phenotype
Association: gene-phenotype associations by automated GWAS curation
Measurement: genetic association by text-mining

Genes (37):
ACE, ACTC1, ALK, BMPR2, COL6A1, COL6A2, CRELD1, CSRP3, ENG, F13A1, F2, F5, FBLN2, FGA, FRZB, GATA4, GATA5, GATA6, MSX1, MTHFR, MYBPC3, MYH6, MYH7, MYL2, MYL3,
NFATC1, NKX2-5, NOS3, PITX2, PTPN11, RTN4, STX18, TCAP, TNNC1, TNNI3, TNNT2, TPM1
